Disease: Malaria, Cerebral
Species: Homo sapiens
Database: DisGeNET, all sources
UMLS: C0024534
Class: Disease or Syndrome

Score 0.1 to 0.3 (2):
- ICAM1 (intercellular adhesion molecule 1)
- TNF (tumor necrosis factor)

Score below 0.1, mostly text-mined (146):
PROCR, IFNG, HMOX1, NOS2, CR1, IFNA1, IFNA13, IL12B, CXCL10, HLA-DRB1, IFNAR1, IL6, IL10, LTA, ABCA1, CD36, EPO, CXCR3, HIF1A, HLA-B, IFNGR1, IL1A, IL1B, IL2, IL4,
IDO1, RNASE3, ISYNA1, TLR9, IL33, RBM45, ACTB, ADCY9, AGT, ALOX5, ANGPT2, APC, AQP4, BDNF, BSG, VPS51, CAT, CBS, CD40LG, CFL1, CHI3L1, CLU, CCR5, ACE, DNAH8,
FH, FLT1, GABPA, IFNAR2, IFNB1, IL1R1, IL1RN, CXCL8, IL13, IL15, IL17A, ITGAL, ITGB2, KIR2DL3, KNG1, LGALS2, LIMK1, MAPT, MBL2, MECP2, MMP1, MPO, MT-CO2, NFE2L2, NOS1,
NOS3, PNP, PECAM1, PF4, SLC25A3, PI3, POMC, POU2F1, PRKAA1, PRKAA2, PRKAB1, PSMB9, PSMC5, PTGS2, REG1A, CCL2, SELE, SLC4A1, SLC12A4, SLC22A1, TGFB2, THBS1, TLR2, CLDN5, TNFRSF1A,
TNFRSF1B, VEGFA, TRPV1, VWF, ARHGEF5, TNFRSF14, TIMELESS, RECQL4, PTPRU, RTN3, UBD, ADAMTS13, CD160, WDHD1, CA14, IL17RA, HAVCR1, COQ2, SETD2, TBK1, CD274, IL22, ZBTB7B, BATF3, ENOSF1,
BTNL2, CMC2, BEND3, ACE2, PINK1, MPPE1, COL18A1, HDGFL2, ATAD1, IL17F, NLRP3, IL22RA2, CD300LF, MIR146A, MIR155, MIR27A, MIR193B, POTEF, LOC102724560, RN7SL263P, MTCO2P12
